# malathion

Organism: Homo sapiens
Source: DSigDB
Evidence: approved drug, PubChem bioassay activity

Targets (5):
- VDR (vitamin D receptor): Potency 28.1838 uM
- NFE2L2 (NFE2 like bZIP transcription factor 2): Potency 6.859 uM; Ratio Potency (uM) 29.7665 uM; Potency 48.5577 uM
- AHR (aryl hydrocarbon receptor): Potency 30.6379 uM; AhR Potency (uM) 32.9237 uM
- CYP3A4 (cytochrome P450 family 3 subfamily A member 4): Potency 1.0 uM
- TDP1 (tyrosyl-DNA phosphodiesterase 1): Potency 0.0217 uM; Potency 4.3277 uM
